Organism: Homo sapiens
Source: Harmonizome dataset CTD Gene-Chemical Interactions
Set type: chemical
Association: gene-chemical associations by manual literature curation
Measurement: association by literature curation

Genes (7):
PCNA, TNF, IGF2, MYC, MPO, PPARA, JUN

Gene list: Trichloroacetic Acid
A monocarboxylic acid that is acetic acid in which all three methyl hydrogens are substituted by chlorine. (Chemical Entities of Biological Interest Ontology, CHEBI_30956)
Link: http://ctdbase.org/detail.go?type=chem&acc=D014238
